# ISOSORBIDE DINITRATE

Organism: Homo sapiens
Source: Probes & Drugs

Targets (6):
- AMPC: biochemical pActivity 5.25
- GUCY1A1 (guanylate cyclase 1 soluble subunit alpha 1): activator; drug target
- GUCY1A2 (guanylate cyclase 1 soluble subunit alpha 2): activator; drug target
- GUCY1B1 (guanylate cyclase 1 soluble subunit beta 1): activator; drug target
- GUCY1B2 (guanylate cyclase 1 soluble subunit beta 2 (pseudogene)): activator; drug target
- NPR1 (natriuretic peptide receptor 1): agonist
